PD226127
Homo sapiens, Probes & Drugs

Targets (7):
- TGR: biochemical pActivity 4.5
- AMPC: biochemical pActivity 6.05
- KDM4E (lysine demethylase 4E): biochemical pActivity 4.9
- FBXO3 (F-box protein 3): biochemical pActivity 5.45
- ALDH1A1 (aldehyde dehydrogenase 1 family member A1): biochemical pActivity 4.65
- MAPT (microtubule associated protein tau): biochemical pActivity 4.8
- HPGD (15-hydroxyprostaglandin dehydrogenase): biochemical pActivity 5.4
